PD242067
Homo sapiens, Probes & Drugs

Targets (7):
- CASP3 (caspase 3): biochemical pActivity 5.34
- CASP6 (caspase 6): biochemical pActivity 4.62
- GAA (alpha glucosidase): biochemical pActivity 4.3
- RAD51 (RAD51 recombinase): biochemical pActivity 5.01
- SENP6 (SUMO specific peptidase 6): biochemical pActivity 4.97
- SENP7 (SUMO specific peptidase 7): biochemical pActivity 4.51
- SENP8 (SUMO peptidase family member, NEDD8 specific): biochemical pActivity 4.31
